Organism: Rattus norvegicus
Source: Rat Genome Database disease ontology annotations (part 3 of 3)
Evidence codes: ISO sequence orthology

Genes annotated directly: ISO from ClinVar, continued:
Card14, Dip2a, Rpl34, Kdm6b, Hdac3, Spred2, Grn, Clasp2, Msrb2, Dgkh, Smarcc2, Kiaa1755, Col3a1, C1galt1, Zdhhc7, Parp10, Mcoln1, Rab33a, Stom, Frmpd1, Mpped1, Slc30a2, Dlg4, Rps6kc1, Fan1,
Syn3, Rgs19, Ltbp2, Nxph3, Taco1, Mios, Faap24, Arsk, Abl2, Ltc4s, Glis1, Tspear, Ints9, Tsc1, Vcp, Pdcl3, Msx2, Rnf34, Sult1b1, Cck, Inpp5b, Nudcd1, Relch, Csgalnact1, Snrnp200,
Zzef1, Krtcap3, Ftsj1, Moxd1, Satb1, Hapln3, Rimklb, Clpb, Sipa1l2, Tnrc6a, Batf2, Rock2, Snn, Ints6, Loxl2, Tm4sf4, Cdk10, Ctsw, Aup1, Trpm2, Slc25a14, Tmem170b, Stoml1, Mtmr11, Rab1a,
Cep164, Ciao3, Eps8l1, Snx4, Polr3h, Ppp1ca, Irf5, Zfp236, Phldb1, Nid2, Zc3h6, Ice1, Ercc1, Pdgfc, Nek2, Ddx56, Rab40b, Nrg2, Cpne8, Fam131a, Myo1h, Ephb6, Pigg, Pbld1, Fstl4,
Catsper4, Hipk3, Tmem109, Galnt5, Arhgef17, Bloc1s3, Fyb2, Dus1l, Reps2, Zfp7, Ccdc47, Sorbs1, Ctsb, Trim17, Scnn1g, Mpdz, St3gal4, Vav3, Apoc3, Eeig1, Cd40lg, Artn, C13h1orf226, Ptpn12, Plpp2,
Ubxn8, Retreg2, Chfr, Hmox2, Ddrgk1, Rhbdd2, Usp47, Camk1d, Idi1, Grik4, Ppp1r14a, Top1, Glb1l2, Mab21l4, Per1, Nab1, Ass1, Tmem144, Fgd4, Tcf3, Tpm2, Cdon, Tnk2, Tph1, Hyou1,
Tmem61, Gkap1, Fam234b, Tst, Cdc20, Gch1, Styxl1, Ap3m1, Hccs, Aqp9, Flnc, Cirbp, Gli1, Denr, Eea1, Adam32, Pop1, Atf6, Rpl11, Gabrb2, Agrn, Palb2, Gba2, Tbc1d5, Tut1,
Napg, Tnfsf9, Amz2, Hat1, Corin, Aass, Jph4, Fryl, Rps6ka4, Copb2, Hykk, Igf1r, Tigit, Smchd1, Nup62cl, Cracdl, Pole2, Csrp1, Cers2, Zfp185, Slc16a7, Zfp638, Setd7, Depdc1b, Nol8,
C12h12orf43, Tmed8, Heatr1, Dusp22, Unc13a, Mns1, Lrrc39, Opn5, Tmem107, Ftcd, Nup50, Celsr1, Myocd, Cnot10, Ttll5, Cdk18, Atp6v1c2, Top2b, Elp1, Gbf1, Maob, Actr5, Hic2, Nup205, Evc,
Trim54, Taf7l, Aicda, Cdip1, Mroh5, Ppp6r1, Anxa1, Arhgap15, Nup43, Tpra1, Actr1a, Fbxl19, Mllt6, Cadps2, Xist, Slc1a1, Sdhaf4, Creg2, Ercc3, Ddit3, Plcb4, Dnaja4, Pde1a, Klk5, Atg10,
Abi1, Ca6, Dync1h1, Hapln2, Abca9, Usp20, Fam13b, Wdr45b, Psmc5, Hpgds, Epha8, Krt72, Khdc4, Osgin2, Thap7, Htt, Fkbp15, Pdzd11, Nudt16, Hipk1, Wdfy1, Socs2, Jarid2, Ppl, Rfc5,
Zw10, Slc43a1, Dmkn, Mpp1, Ubap2, Cnn3, Zfp458, Larp4b, Lrpap1, Xrra1, Ttll12, Zfp346, Cdh4, Tdg, Ptar1, Myo1b, Mln, Htr2a, Prkcsh, Cibar1, Ehd2, Cnih3, Irs2, Fam199x, Txndc16,
Csrnp2, Klc1, Esyt3, Polr2f, Slc15a3, Pop4, Sirt1, Dmac2, Sfswap, Eapp, Nicn1, Anxa5, Nmur2, Npc2, Fbxo42, Myo15a, Slc47a2, Uaca, Rars1, Znf568l-ps1, Loxl3, Rnd3, Mpped2, Zfp148, Kcna7,
Cdhr1, Slc38a12, Cc2d1b, Gapvd1, Naa35, Rtl8a, Psmb6, Igdcc4, Eaf1, Sema4a, Ilk, Nuggc, Dtx4, Prpf4, Tnn, Lrrcc1, Pcare, Cstf3, Evpl, Slc6a16, Clk3, Pwwp3b, Mark3, Clec4b2, Zfp366,
Chmp2a, Med6, Smad7, Tmem161a, Fn3krp, Erich1, Zfp157, Eif3a, Gfm2, Pcyt1b, Ikbip, Tspan10, Plscr1, Exoc6b, Zfp106, Stambp, Ptprj, Ccnb3, Iffo1, Kdm2a, Metap1, Syne2, Rab11fip4, Slc14a1, Spatc1,
Rbm48, Ppie, Fig4, Slc16a9, Ap2b1, Ralgps1, Cpa6, Rbm44, G3bp2, Fundc2, Itgav, Fam76b, Ddx25, Rps6kl1, Kyat3, Cenpi, Casp9, Chn1, Ebna1bp2, Pdgfrl, Slc34a2, Stt3a, Trio, Dcaf12, Oscp1,
Fgfr3, Gltpd2, Tdp2, Xpnpep1, Lman1l, Hnrnpa3, Bex2, Cep68, Zbp1, Wdr91, Neto1, Nek3, Runx2, Plekha1, Pex11a, Lpcat1, Spon1, Pasd1, Atp6v1e1, Mrpl45, Alg6, Srfbp1, Dock4, Oxsr1, Ssna1,
Rpl27a, Stam2, Brpf1, Spryd4, Atp9a, Kif21a, Hjurp, Tab1, Arhgap4, Nkain3, Rabep2, Sri, Exoc6, Dnase1l1, Anpep, Csf2rb, Igsf8, Wdr6, Ipmk, Cand2, Qser1, Grhl3, Hydin, Polr1d, Lrp4,
Pde6d, Dnajb11, Mfge8, Ythdc1, Atg13, Amfr, Tufm, Gzmk, Dmpk, Me1, Tmem145, Wdr19, Ralgapa1, Ankrd50, Soat1, Rufy4, Kif11, Cfap46, Trim8, Pick1, Rheb, Hnrnph3, Lhfpl1, Htr2c, Alb,
Adgrv1, Sidt1, Nipsnap3b, Reln, Fem1b, Itgal, Rgs6, Enkd1, Fgd5, Dpp4, Carmil2, Synj2, Rassf3, Tubgcp5, Septin6, Rap2c, Acot11, Prrg1, Irf9, C1galt1c1, Shank1, Socs6, Cpxm1, Gemin2, Hgf,
Mcmbp, Pik3r2, Aatf, Sectm1a, Dlgap4, Fsd1, Mbd6, Gstp1, Prmt7, Pcdh1, Uqcr11, Caps2, Adcy2, Spag1, Ninj1, Pglyrp4, Slamf7, Pacc1, Sctr, Pappa, Nubp2, Evi5l, Rmnd1, Zcchc7, Wdr41,
Alox5, Fut1, Ankrd27, Mrpl4, Bms1, Pex19, Tcfl5, Sec13, Nab2, Gng7, Rab40c, Pcdh7, Map3k7, Prpf39, Cd69, Ppp1r15a, Rab11fip1, Pa2g4, Matr3, Sf3a3, Gstm5, Oard1, Uso1, Tbc1d16, Dbt,
Nit1, Bend6, Usf1, Srpx, Gnal, Drc3, Ivns1abp, Kif24, Myh10, Itgad, Smoc2, Naa15, Csmd1, Zfp566, Ankrd52, Invs, Scml1, Adam10, Slc39a5, Ccdc80, Tns3, Cntn4, Peak1, Vps26b, Rpl37a,
Taf1c, Macrod1, Sh3d19, Fzd5, Por, Zfp618, Ints15, Dpf1, Ccser2, Mvk, Nckap5, Wdr81, Dok5, Atf1, Nol3, Grk1, Tefm, Arl13b, Setd1a, Zmynd15, Wdr54, Zfp532, Itgb5, Dkkl1, Tm9sf4,
Itga2, Camk2g, Map7, Fam98b, Srebf2, Slc12a8, Adam29, Klhl4, Arhgap5, Gbp3, Papln, Irf2, Creld1, Ryr3, Slitrk3, Il10ra, Asxl3, Igf2r, Cnnm4, Cyb5r1, Papolg, Vrk2, Bora, Smarca4, Akap1,
Taf4, Tmc7, Osbpl8, Elob, Trim25, Slc35f2, Crtap, Asah1, Limd2, Tmem184a, Pdzk1ip1, Asb4, Iars1, Rab10, Spata17, Ahctf1, Ipo9, Tlk1, Samd12, P4ha2, Dcstamp, Trpm8, Ccnb1, Insc, Nmt1,
Polr2g, Ccm2l, Socs7, Nalf1, Cd93, Ajap1, Slit1, Tenm1, Kazn, Whr1, Yipf7, Hpx, Phf8, Tspan11, Ptgr3, Gapdh, Kat5, Wrap73, Mgat3, Skil, Slc1a3, Aip, Thoc1, Inpp5j, Jagn1,
Vrk3, Krt5, Glod4, Kif17, Gsta4, Dennd4a, Stab2, Usp11, Zbtb8os, Fxr2, Stac2, Ankrd54, Galnt16, Cd200r1, Ush2a, Tnip1, Ehmt1, Ctsf, Jdp2, Cimip6, Glt8d1, Ano6, Mrpl19, Sarnp, Actn1,
Adgrl2, Dpy19l4, Pced1b, Tnfrsf1a, Pum2, Dipk2a, Fbxl13, Sars2, Rnf207, Cep89, Arrdc2, Nat1, Prr12, Mrpl16, Atp8b2, Nell2, Capn6, Trim45, Iars2, Lancl3, Ppp6r2, Cc2d1a, Rapgef1, Cracr2a, Atp5mj,
Lyplal1, Sar1a, Ldah, Gxylt2, Dlgap1, Trak2, Flrt2, Arap2, Sgf29, Trim58, Itpka, Bud23, Nynrin, Ildr1, Abcc1, Spag17, Armcx6, Rgp1, Cyp11a1, Gstm1, Spindoc, Taf2, Nmral1, Arid1a, Usp28,
Sec24c, Ehd1, Ipo8, Coq7, Uba7, Eno2, Mospd2, Lrrc45, Msh3, Luc7l3, Ptpn6, Mkx, Slc2a5, Proca1, Olfm1, Etv1, Cox7c, Usp42, Cbx2, Whamm, Cntn3, C5h1orf159, Tenm3, Nsd3, Ppard,
Alkbh6, Sorcs2, Lpar1, Adgrg2, Csnk1a1, Amt, Itgb6, Slc52a3, Cxadr, Acox2, Flnb, Nfx1, Atp1b1, Grip2, Adgrg4, Fhip2b, Adipor2, Hesx1, Haus2, Gatb, Lars1, Rpia, Tmem63c, Ctsc, Dct,
Ptger3, Eef1akmt3, B4galnt3, Vat1l, Niban1, Atg3, Klrg1, Clec4e, Slc22a15, Ift20, Ppfia1, Nr1i2, C17h10orf67, Trpm4, Csf2ra, Hdx, Ecpas, Stk26, Adgrb3, Mettl25b, Cldn18, Pals2, Hspg2, Lrrc1, Chrna6,
Sh3bp4, Dnmt1, Fance, Zfp683, Snapc2, Ttll1, Retsat, Pla2r1, Nrbf2, Rbmx, Aqr, Psme1, Ptprg, Inpp5a, Ankmy1, Zfp213, Adrm1, Dhx32, Rcor3, Ptprm, Lmbr1, Rfx2, Tcp1, Hbp1, Cacna2d1,
Wdr86, Rab34, Fank1, Ar, C6h14orf180, Glt1d1, Esf1, Bri3bp, Vezt, U2surp, Zfp692, Zfp182, Trpc4, Phf2, Cdyl, Gpatch8, Zfp512, Ndufa6, Uba3, Pigb, Uba52, Ciapin1, Prrc2a, Dhcr7, Tcea3,
Lypla2, Mast1, Pde9a, Chordc1, Pofut1, Wdr4, Eif3l, Ndc1, Eya1, Mxd4, Golga2, Mettl4, Cadm1, Tpd52l1, Ptpn13, Klhl3, Aars1, Atp2a1, Vps39, Ldhd, Cylc1, Smarcd1, Igfn1, Smo, Prrx1,
Entrep1, Gys2, Slc6a13, Tent5d, Trim47, Lyrm2, Pbx1, Slc25a5-ps11, Sema5a, Me2, Sh3bgrl, Clspn, Nup210, Pde1b, Meaf6, Pth1r, Spag16, Des, Kifc1, Smpd4, Tom1l2, Hnrnpdl, Cimap1b, Bcl3, Plekha4,
Mad1l1, Supv3l1, Hsd17b12, Rnf111, Agr3, Slc38a10, Wfdc17, Vps37a, Ptpn2, Eef2, Atp5me, Prkra, Clic3, Acad8, Zfp169, Itga3, Cckbr, Cenpc, Pou2f2, Heatr5b, Stab1, Ppme1, Tln2, Naaladl1, Exosc7,
Cd34, Ap4m1, Klrc2, Fcer2, Slfn5, Cchcr1, Coq10a, Fbxo31, Wfdc2, Ctr9, Ncoa6, Mybl2, Msn, Cimap1a, Map4k3, Esr2, RT1-M3-1, Shpk, Cdk8, Ak2, Gask1b, Cpne4, Supt6h, Ninl, Trmt10b,
Prkca, Pcnx3, Ifi44, Usp6nl, Ggcx, Rbpms, Tll2, Atp8a2, Upk3a, Rack1, Dennd5b, Slc15a4, Dennd4c, Mastl, Nkrf, Slc6a12, Spag6, Chrnd, Ankrd22, Senp5, Clip4, Atraid, Fmr1, Eif2b4, Psmb10,
Sel1l, Marchf3, Arrb2, Thnsl2, Hip1, Pias2, Opa1, Slc37a3, Gorasp1, Gtpbp10, Rabggtb, Rgma, Spns2, Fbxo2, Lzts1, Dlc1, Sec14l3, Chd9, P2rx6, Gpr142, Elp2, Wsb1, Cluh, Snx12, Pkhd1l1,
Crhbp, Ceacam15, Parp16, Pin4, Haus4, Efcab7, Cuedc1, Ddit4, Snu13, Sap18, Osbpl10, Potea, Muc16, Sec14l5, Amotl2, Rfx7, Scamp2, Snx30, Atp8a1, Arih1, Zfp34, Arhgap22, Pnpla4, Clca2, Ephb1,
Dnali1, Ppig, Fyn, Sf3b4, Glra2, Ddx11, Trim24, Gnrh1, Dbndd1, F7, Pde8a, Wdr82, Dcaf11, Haus1, Usp37, Nr2c1, Acan, Map3k3, Slc25a26, Wdhd1, Fblim1, Notch4, Itpa, Fitm2, Vps13d,
Nme6, Krtdap, Gpt, Cyb5r3, Dkk3, Hbe1, Lyrm7, Lax1, Cbfa2t2, Mst1r, Ppp3cc, Irf1, Mterf1, Ubash3b, Adck2, Rabep1, Mms19, Coro6, Tusc2, Lman1, Psmb2, Gpr137c, Nob1, Ikzf4, Fli1,
Gnb3, Ap1b1, Rida, Trpa1, Asgr2, Lsm4, Itga9, Faap100, Sephs1, Lmnb1, Aldoc, Herpud1, Tmem150b, Large1, Glb1l3, Atp10b, Nt5c2, C17h6orf62, Mpv17l2, Herc4, Rab11fip5, Col28a1, Slc29a1, Fbxo7, Slc26a8,
Me3, Atf6b, Foxo1, Tspan17, Ajuba, R3hdm2, Ctdnep1, Numb, Espl1, Cnot1, Zfp449, Patj, Txlna, Folr2, Dock9, Tmem182, Tec, Nap1l1, Smc6, Ints1, Exoc4, Pigu, Adamts4, Ltap1, Mbd1,
Nfe2l3, Dhx35, Fuz, Trappc14, Acaa2, Zc3h15, Bcas3, Mfap3l, Smg1, Ddx46, Sftpd, Apex2, Ogfr, Tgfbi, Qtgal, Zrsr2, Dcp1b, Unc79, Sdc2, Ccl2, Rnh1, Neurl4, Mib2, Arhgef40, Paxip1,
Gpx4, Ttll11, Fundc1, Os9, Nkain4, Ipo13, Samhd1, Fchsd1, Picalm, Lonrf1, Adcy6, Epn1, Nfe2l1, Srgap1, Lmbrd1, Emid1, Fbxw2, Cd63, Cops8, Ppm1g, Ccdc61, Grap2, Dock10, Rnf214, Ulk2,
Fnip2, Efhc2, Veph1, Dars1, Chchd2l2, Rps9, Cpox, Sec23a, Pip4p2, Cbs, Gosr1, Tmem35a, Tkfc, Osbp, Ssu72, Wwp2, Drap1, Mrpl11, Cox6b1, Gin1, Dhdds, Tubgcp3, Efcab12, C5h9orf43, Hpn,
Lilrb4, Trappc9, Trim11, Igfbp2, Slc38a9, Fcsk, Trmt2b, Pram1, Mtf2, Atp13a3, Nqo2, Msl1, Btaf1, Tmc8, Gpc5, Trappc8, Mtrr, Cpsf2, Adnp, C10h16orf90, Cbx5, Arhgap20, Sdha, Fat4, Napa,
Grin2d, Cyfip2, Pold1, Ankrd23, Tmem33, C1h11orf24, Prpsap2, Lars2, Pdia2, Clmn, Sipa1l3, B4galt4, Apobr, Tbc1d9, Hspa8, Rab31, Hm13, Mphosph6, Hormad1, Mthfsd, Actn2, Lsr, Zfp827, Rapgef5, Abcc4,
Cmbl, Golga7, Kdr, Bclaf3, Arhgef25, Dock5, Simc1, Catspere, Sdccag8, Cic, Cited1, Nop9, Maoa, Smarcd3, Kalrn, Zfp873, Apoe, Umod, Atp6v1h, Snapc1, Prom1, Spart, Hpf1, Pik3c3, Ddx23,
Aifm3, Cd3e, Samd1, Renbp, Vps53, Mitf, Manf, Tmem86a, Eda2r, Ccdc38, Kcnk2, Slc9d1, Zwilch, Fam81a, Ap1m1, Clptm1l, Ubxn1, Mta1, Septin9, Nanp, Rab8a, Traf6, Shroom1, Adamts20, Snf8,
Naa16, Hpse, Tmem39b, Usp35, Miga2, Slc12a4, Rapgef4, Prep, Tmem216, Dmrt1, Adgrg1, Pip4k2c, Eeig2, Erf, Crls1, Zfp575, Tp63, Cxxc4, Zbtb7a, Slc4a2, H2az1, Pip5k1b, Slc25a1, Grk2, Slc30a9,
Taf1, Hdac1, Btbd1, Ttbk2, Sec24b, Slc19a2, Cdc42bpb, Irag1, R3hdm1, Bcl2l13, A3galt2, Tc2n, Cert1, Egfl6, Ankh, Tssk4, Ankrd2, Slc30a3, Gpkow, Ethe1, Samd14, Clcn6, Vkorc1, Usp13, Mtpap,
Drc8, Csgalnact2, Kdelr1, Ddr1, Lrrc36, Bpifb4, Idh3g, F2rl3, Vma22, Zfp804a, Kif5b, Pdgfra, Unc13d, Hnrnpf, Ptpn3, Esr1, Slc24a4, Dnajc1, Rpl19, Ccdc18, Srp68, Akap4, Ppm1m, Npas2, Tmem181,
Ahnak2, Pgs1, Dpp8, Ubr1, Vgll1, Klk12, Zdhhc6, Mex3d, Herc2, Kcnj6, Cartpt, Tsg101, Trub2, Ppp1r12c, Tmem268, Shfl, Kiaa1210, Slc2a4rg, Snrnp40, Map2, C1h6orf118, E2f4, Tamm41, Zdhhc4, Cep120,
Baz2a, Grb7, Rasl11a, Cela1, Traf1, Tmprss5, Il6st, Sorl1, Ecd, Glipr1, Arhgap6, Ubqln1, Npy1r, Tgoln2, Cdc27, Sybu, Elmo2, Ccl12, Serpinh1, Mllt10, Pyroxd2, L3mbtl3, Drc10, Sirt2, Carmil1,
Spry3, Clnk, Dach2, Pdk4, Wdpcp, Arhgef19, Slc7a2, Golga3, Ccnk, Igsf9b, Scrn2, Tmem132b, Map4, Ttc17, Crabp2, Rabepk, Tenm4, Echdc2, Itih1, Gab2, Fbxo21, Tbrg1, Bfsp2, Golgb1, Cnot6l,
Apbb1, Cfap52, Ccdc120, Adgrf3, Fmnl3, Bahcc1, Ggt5, Rab5a, Cog5, Pafah2, Tmf1, Lrrc2, Ushbp1, Oga, Ints7, Grid2, Dlst, Mkln1, Rrp8, Ap1g1, Parl, Fes, Rnls, Gdi2, Rasgef1a,
Zfp75d, Rhbdd3, Mmp14, Krt79, Ccnt1, Timm17a, Sipa1, Setx, C1qb, Tomm22, Kmt2e, Nup107, Nyap2, Pear1, Phf23, Cdc7, Fcgrt, Nsrp1, Hsd17b7, Prpsap1, L3hypdh, Phf5a, Arhgap29, Cpn2, Cd4,
Entpd6, Arid1b, Gtpbp2, Pitpnb, Cntnap1, Trappc2l, Blvrb, Satl1, Tie1, Slc41a1, Ptbp1, Rrp36, Srpk2, Foxn2, Arfgef1, Map3k12, Ostf1, Cdc42bpg, Svep1, Cdh16, Leng1, Cyp7b1, Nvl, Mettl21c, Vegfa,
Klk13, Musk, Syk, Pi4k2b, Ern1, Tnfrsf8, Mipep, Nox1, Tars3, Npdc1, Scrg1, Shisa3, Chka, Rab17, Lyar, Thbs4, Nemp1, Crlf3, Ublcp1, Syvn1, Insr, Atp5f1c, Ubxn2b, Zfp407, Il17ra,
Vamp4, Fubp1, Tmem121b, Gsta1, Alad, Cenatac, Tbc1d17, Smpx, Nrg3, Caprin2, Esd, Aldh4a1, Pqbp1, Stard3, Blk, Vma21, Eif3f, Tead3, Cask, Hgfac, Tatdn2, Ipo5, Ccdc43, Tango2, Hmgb3,
Diaph2, Efcc1, Itgb8, Cngb3, Oxr1, Ufc1, Tmprss4, Taok3, Xpo1, Abcb8, Thyn1, Uevld, Tmem120a, Cfap221, Cilp2, Bbx, Fbxl5, Vezf1, Rbm26, Iqce, Fam120c, Ncam1, Fgf20, Tceal3, Selenot,
Ndufaf5, Rbm5, Lgmn, Ccdc125, Tmem255a, Kdm2b, St3gal6, Nudc, Bbs2, Cul9, Pilra, Rnf180, Dbnl, Hecw1, Aldh9a1, Atp6ap2, Tjp3, Cdk16, Hk3, Vwa5a, Tecr, Slc18a2, Cdc6, Sh2d7, Fis1,
Kcnj5, Rpl7, Pibf1, Ddb1, Dph7, Eif1ax, Klhdc3, Wwc1, Zhx3, Nxn, Atp5pb, Abca5, Dmxl1, Ints2, Pcbp4, Rsf1, Mier2, Tmco6, Lum, Sprtn, Tada2a, Lacc1, Rtn3, Scara3, Zfp646,
Rad17, Aspscr1, Prdm16, Tmc5, Kif23, Stac, Myom3, Uap1, Klhl5, Rnf25, Gpatch3, Hnrnpr, Tbc1d32, Pdia3, Arhgap45, Tab3, Haus7, Trpc5, Rgl1, Scmh1, Gpat2, Prss16, Prelid3a, Pabpc5, Ift140,
Mcm2, Atp11c, Glrx2, Kank2, Bcat1, Tspan33, Igflr1, Itln1, Tmtc4, Dpysl4, Tnfrsf4, Slc35e4, Tbx21, Pitpna, Klhl28, Phtf2, Tpi1, Ankrd26, Bid, Ddx5, Abcb9, Emilin1, Tcf25, Snx27, Prnd,
Net1, Copg2, Cdh13, Abca3, Vps26a, Togaram1, Cdhr3, Chst15, Ebf4, Mcf2l, Cyb5b, Lyl1, Tecpr1, Dennd3, Rbks, Ctbs, Lrp8, Zfp414, Mtif2, Rps3, Cd81, Ttf2, Csdc2, Idh3b, Alms1,
Cables1, Xrcc4, Fgfrl1, Oas2, Ctag2, Samd15, Cdc37l1, Noxa1, Scamp1, Frmd1, Sap30bp, Adamts15, Rhot1, Akr1b1, Slc9a1, Tppp3, Tnfaip2, Dynlrb1, Ergic3, Ccnq, Tvp23b, Plcxd1, Rai14, Gnb4, Ambn,
Smc5, Rnf167, Cfap300, Zik1, Csmd2, Lef1, Tor2a, Ccdc13, Rpain, Btbd17, Polr3gl, Abhd14b, Alox5ap, Cxxc1, Chst9, Pigo, Efhb, Rrp1b, Pabpc1, Cul5, Nusap1, Hnrnpu, Camk2b, Decr1, Rassf5,
Pltp, Gpc6, Rad54b, Rpap3, Vsig4, Nfyb, Syt8, Strip1, Il1r1, Pou1f1, Naprt, Cyp2c79, Egfr, Fcgr2a, Ldha, Il1r2, Tgfbr3, Ica1, Sox13, Gbe1, Rap1b, Dbf4b, Dohh, Kcnj14, Vipr1,
Spink5, Srp14, Bach2, Hnrnpm, Trpm7, Cnmd, Abcb1a, Entpd2, Zbtb10, Tmc6, Wnk1, Pcsk6, Adss1, Gclm, Fam184a, Map3k21, Cnot8, Clpp, Afmid, Spef2, Slc38a11, Stk3, Slc2a4, Cep43, Dennd1a,
Arrdc4, Yju2b, Fbxo32, Fstl5, Prss22, Snapc5, Brs3, Reg4, Lcp2, Pcdh17, Hif1an, Hnrnpa2b1, Serhl2, Zfp867, Bicra, Mep1b, Tmem126b, Fam234a, Ano5, Aftph, Ccdc137, Gfod1, Cacna2d3, Abca6, Trpc4ap,
Minpp1, Utp25, Tmem186, Snx18, Zfp777, Brsk2, Tgfb3, Mapk8ip1, Arel1, Sp1, Gtf3c1, Pdss1, Malsu1, Btbd9, Ccdc51, Syngr1, Sptlc2, Cops3, Abraxas2, Hars1, Fanca, Emx2, Fbxl6, Pip5kl1, Ybx2,
Bsn, Ccdc9, Adamts10, Hprt1, Cdh2, Tap2, Olfml2b, Duox2, Srp9, Aff1, Vti1a, Trex2, Myo1c, Stpg2, Tbc1d13, Rbis, Sdf4, Hnrnpc, Trmt9b, Asphd2, Fhip2a, Foxn3, Slc30a8, Bsg, Krt86,
Gnai2, Pcdh20, Pofut3, Ezh1, Ubash3a, Mthfr, Ptpn7, Slc4a11, Sbsn, Syncrip, Lrch2, Il11ra1, Lyzl6, Taf12, Cfap263, Ndufa1, Lpcat2, Mamdc2, Hif3a, Mme, Fam222b, Xpot, Cfap91, Slk, Zbtb17,
Optn, Cad, Miip, Exo5, Mtss2, Nup160, Atp6v1b2, Ctsh, Podxl, Snx33, Tmem45a, Nlk, Nf1, Tmem176a, Bcl11a, Mier1, Immt, Cenpe, Pno1, Pam, Extl2, Runx3, Myo1d, Ddx31, Bok,
Iws1, Sox30, Zfp764, Cplane1, Dnajc8, Sav1, Rasa3, Coro1a, Rab1b, Tomm70, Fmn1, Ring1, Tspan6, Gpr161, Lrwd1, Snx17, Slc2a8, Cytip, Ttc3, Mctp1, Ankdd1a, Cdk7, Tmem161b, Nufip2, Donson,
Kifc3, Vtcn1, Chrdl1, Hsd17b14, Dhx8, Suds3, Mgat1, Ctso, Osbpl3, Chd2, Nfkbiz, Shroom2, Gfus, Sgms1, Spata13, Tgm6, Sbno2, Sdk1, Ube2e2, Ech1, Nod1, Dcaf4, Muc1, Dse, Elk1,
Nf2, Psme2, Ppp1r1b, Asap3, Mrpl22, Sdc3, Hyal2, Senp6, Il1rap, Arpp21, Sanbr, Atp5f1a, Rpusd2, Rragb, Mettl17, Nr1d2, Pygb, Lta4h, Adamtsl1, Ddx10, Plekhm2, Ddi2, Pspn, Arhgap12, Aldh1l2,
Pdlim5, Abcc6, Ndufaf7, Trpv1, Atp13a1, Dcun1d2, Kpna1, Dipk1a, Dpy19l1, Adgrl4, Fam13a, Tor1aip2, Tymp, Tram2, Fam114a2, Gipc3, Sod2, Kif1a, Cep72, Atl1, Rpf2, Elovl5, Nlrx1, Tsku, Thoc2,
Letm1, Dhdh, Myo19, Ppip5k2, Terf2, Kcnh3, Kif6, Lrp10, Slc16a5, Crat, Efnb3, Rtca, Snrpa1, Egflam, Iqsec3, Tbx3, Cd163, Lcp1, Gnpda2, Gcat, Galnt12, Tgm3, Psma3, Heatr3, Rbm7,
Fcnb, Tm7sf3, Ranbp17, Vps50, Rb1cc1, Tgfb1i1, Ighmbp2, Usp53, Crocc, Spata4, Gnl1, Mctp2, Gpr107, Kcng2, Ogfod3, Esyt2, Mageb16, Etnk2, Lrp3, Usp29, Bmpr2, Hells, Fbxl15, Pnck, Brd3,
Mical1, St18, Maml2, Tyk2, Rbbp5, B3galnt1, Slc7a11, Copa, Eef1d, Mal, Gsdma, Tbxas1, Slc75a1, Styk1, Mri1, Kera, Slc43a2, Esrp2, Lrrc47, Gipc2, Parp12, Ppil4, Sgpl1, Msx1, Tbp,
Crebl2, Shc2, Fscn2, Kiaa0319l, Eif4g3, Bmp7, Map3k15, Gtf3a, Mdfic, Sh2d5, Plcd1, Armc3, Rasa2, Angel2, Vps4b, Slc37a2, Vars1, Castor1, Yif1b, Zfp142, Eif2a, Zgrf1, Ptprs, Mea1, Parvb,
Sh2d2a, Mrps25, Impa1, Mtus2, Cdca7l, Gnai3, Ccs, Ripor3, Cpd, Bub3, Fastkd1, Irf7, Parp1, Rab9b, Kdm6a, Atg2a, Mbtps2, Nnmt, Nup188, Pcsk2, Ppp2r2b, Ciao2b, Mapk13, Nlrp2, Rft1,
Sugp1, Tspan2, Tmprss12, Ca1, Ahdc1, Cebpz, Nol6, Adgre1, Mageb6, Ltf, Nsun7, C3h20orf96, Dync2h1, Ago1, Fuom, Zmiz2, Capn5, Slc20a2, Ptk7, Srr, Eya4, Smtn, Lipi, Pir, Prdm5,
Secisbp2, Ces2h, Zdhhc24, Ndrg3, Tbx2, Traf3, Tstd2, Madd, Abhd10, P2ry10, Mtx3, Atf7ip, Sfxn3, Sox6, Ntrk2, Lsm11, Rbm11, Dnm1l, Rps6kb1, Cryab, Cdk19, Rasip1, Shox1, Gns, Fam131c,
Aox1, Rcan1, Gramd4, Ppip5k1, Heph, Crem, Tctn3, Bod1, Slc4a3, Proser1, Cdc45, Dnmt3a, Ncstn, C7h12orf56, Macf1, Slx9, Egf, Wdr1, Nme7, Luzp1, Qprt, Intu, Xkr5, Spata45-ps1, Col27a1,
Mmp2, Itpr1, C1h9orf85, Zswim7, Slc6a14, Tinagl1, Fcgr3a, Scamp3, Atp6ap1, Plk2, Snx3, Sun1, Marchf7, Taf4b, Epsti1, Actb, Pcnx4, Ms4a1, Atp5mj-ps1, Nfatc4, Fbxw5, Ppp1r1c, Osbpl9, Slc40a1, Tbl2,
Prdm15, Rorb, Nbr1, Slc1a4, Ndst3, Arhgef26, Flywch1, Slit2, Scel, Atp1b2, Cd6, Ubr5, Smc1a, Ackr1, Oit3, Ogfod2, Ccdc146, Dcaf7, Tnfrsf11a, Pdlim1, Gabra2, Itgb1bp2, Rps7, Cgnl1, Tmed10,
Pkn1, Capn12, Mbtps1, Man1c1, Cabp4, Gbp5, Ahi1, Tfpi2, Birc6, P2rx1, Snapc3, Fmnl2, Acsm2, Marcks, Meis3, Nudt16l1, Adcy10, Apba2, Kdm3a, Tbc1d8, Pde7a, Actr10, Nkx6-1, Gpcpd1, Ppil6,
Senp8, Dnah3, Cdc73, Plk3, Ap1s2, Selenoo, Cct2, Rad23b, Tfrc, Stk10, Miso1, Sap130, C1ql3, Haao, Mcfd2, Arfgef2, Srp72, Prickle3, Plekhg6, Ubald1, Ppm1n, Tshz1, Gpi, Mtx2, Polr2c,
Gsk3a, Mapk15, Ncbp2, Sucla2, Egfl7, Srpra, Gprc5c, Syne3, Entpd8, Yif1a, Ruvbl1, Eps8, Braf, Slc22a23, Gpbar1, Tmed3, Ift74, Zmym4, Dusp26, Rbm41, Stk17b, Madcam1, Map3k14, Sez6l2, Grk5,
Elf4, Cdadc1, RT1-CE5, Tmc4, Ccdc77, Mgst3, C20h6orf89, Cldn10, Map3k20, C5h1orf174, Aplp2, Tlr4, Tmem120b, Prmt2, Grtp1, Ehbp1, Shf, Myo3b, Xpnpep2, Zbtb40, Col16a1, Hdac10, Itgb2, Gabbr2, Sft2d1,
Ppp1r9b, Zfp609, Dmap1, Slc7a6, Ly6e, Chst11, Tiparp, Atad2b, Ptprf, Canx, Rnf157, Dner, Lat2, Mboat7, Ube2d3, Pbxip1, Ptk2b, Epb41l2, Gucy2f, Mims2, Daam2, Irak1, Trim29, Ide, Htra2,
Hsd17b8, Csnk2a2, Spty2d1, Inhbb, Wwc3, Gngt2, Oca2, Klhl12, Slc25a39, Camsap2, Pip5k1c, Lage3, Klhl26, Syp, Ints10, Dtx2, Fnbp1l, Thg1l, Asph, Mrpl38, Itm2a, Slc38a6, Kank3, Rbbp7, Pogz,
Trmt11, Znf16-ps1, Mgat5, Crip2, Akap6, Rxrg, Neu4, Yipf3, Acvr2b, Muc17, Necap2, Cd2, Ttyh3, Gpr55, Kmt5a, Pnoc, Rptor, Cops6, Mei1, Rab13, Ror1, Ovol1, Vcan, Palmd, Bspry,
Actl6a, Slc19a1, F13a1, Cry2, Npat, Yeats2, Arhgef12, Tp53bp1, Atm, Htr7, Cars1, Erlin1, Fcer1a, Bcat2, Il4i1, Vav1, Raph1, Elf1, Higd1b, Tesc, Inpp4a, Ifih1, Cast, Pabir3, Lmod3,
Pom121, Tfap4, Yrdc, Arl5b, Jag2, Cotl1, Acsm5, Hs3st3b1, Osbpl2, Specc1, Slc9a8, Sema6b, Cyth1, Rpl9, Gnb5, Krt23, Dgke, Daxx, Atn1, Rspo4, Dus3l, Slc25a47, Myt1, Tasp1, Morn4,
Slamf1, Ubr2, Dnah7, Adamts14, Phf7, Kndc1, Trpc6, Dnaja3, Adamts18, Cyp2e1, Rprd2, Dennd2b, Cyp20a1, Dpep3, Pkmyt1, Spring1, Thra, Tspan4, Mpdu1, Gjb3, Nccrp1, Sema3c, Plxnd1, Zmynd19, Dennd2c,
Csde1, Hivep2, Cmc4, Uba6, Mfsd11, Hr, Eno1, Grk3, Stx7, Nmt2, Bmp1, Kdm1b, Shank2, Mx1, Rspry1, Hdac9, Megf11, Camkk2, Ddx27, Eif4e, Usp36, Mex3b, Etv4, Dhx36, Aqp1,
Aqp4, Sorbs2, Stat6, Bzw1, Dhodh, Tpp2, Ppp1r13l, Vangl1, Bex4, Mroh6, Nubpl, RT1-Hb-ps1, Plekhg2, Cdc14b, Gas2l1, Espnl, Carns1, Mat2b, Marf1, Paics, Pwp2, Esam, Spsb1, Fkbp7, Usp22,
Bak1, Plxna1, Galnt6, B4galt7, Guk1, Sirpa, Per3, Ssh1, Slc35f1, Nfix, Fcmr, Cetn2, Topbp1, Crispld1, Trps1, Nop2, Uhrf1, Pak1ip1, C16h19orf44, Ccdc32, Sympk, Opcml, Trim41, Rpn1, Pml,
Hid1, Nedd4l, Cnnm2, Dsc3, Vwa8, Smarca1, Ptn, Nos3, Calcoco1, Mrpl48, Fn1, Saxo6, Etv3, Swi5, Tob1, Mybph, Gfpt2, Rpl4, Rwdd4, Zfp410, Ccne1, Kras, G2e3, Lgr4, Cdh11,
Zbtb11, Parn, Mark2, Ndfip1, Zfp36l2, Mtrex, Bin1, Smpd1, Grik5, Nhlrc2, Ezr, Smarcal1, Plekhb1, Tpst2, Hspa12a, Adamts12, Klhdc9, Xkr9, Kin, Rad18, Tbc1d1, Eif4g2, Nsun5, Nek11, Polr1a,
Trim26, Tfeb, Nopchap1, Dgkq, Tuba8, Adgra3, Fibp, Ephb2, Radx, Znfx1, Jhy, Cenpm, Prrg3, Klhdc8b, Cd7, Plcd4, Cerk, Sh3rf1, Cttnbp2, Pla2g4f, Aif1, Rnf39, Cd109, Plxna3, Chrnb1,
Vps54, Abca12, Afg1l, Zfp111, Lpo, Zeb2, Kcnk3, Rnf123, Hpse2, Cd5, Adck5, Sytl3, Lrrc40, Arrdc1, Chsy1, Mrtfa, Mtres1, Grb10, Ndrg1, Usp4, Ubac1, Adam33, Hgs, Mfsd4b2, Nlgn2,
Nrros, Nek9, Kcnk10, Bcl9l, Sh2b2, Spata20, Iqcc, Shkbp1, Acsm3, Taf15, Kdelr3, Eola1, Treml2, Dll4, Helq, Ripk3, Atpsckmt, Nags, Plekho1, Mlxip, Sirt4, Psen2, Rapsn, Xpa, Sema7a,
Vangl2, Zfp78, Dtwd1, Slc25a11, Mettl2a, Odr4, Mgat4a, Nlrc3, Bnc1, Zgpat, Mboat1, Btnl9, Ddx17, Prkar2a, Cltrn, Pla2g12a, Rbm47, Mob3a, Plch2, Magi1, Dot1l, Taf1a, Abcb5, Atp6v0b, Adipor1,
Stard13, Nbea, Prb1, Ddx60, Cep135, Galnt11, Mysm1, Itga11, Foxm1, Pfkfb1, Plod3, Mrpl3, Tnfrsf25, Lrrc43, Suv39h1-ps1, Gfpt1, Camkmt, Caskin2, Pcnx2, Zfhx3, Il1rl1, Znf740, Klhl15, Serpinb2, Slx4,
Zfp347, Tbc1d19, Phkb, Puf60, Abca8a, Zmiz1, Zfp57, Midn, Ebf3, Xrcc1, Prom2, Gga3, Septin3, Pdhx, Edc4, Was, Actr3, Msantd2, Gdf10, Prss8, Tmsb15b2, Plxna4, Fam162a, Rab2b, Cfh,
Tmem17, Als2, Noc4l, Ubl4a, Tubb6, Daam1, Mamstr, Fbn2, Ltbp4, Ppid, Psen1, Dnajc7, Vps26c, Rrp15, Kpna3, Cdk4, Susd3, Kat8, Abhd12, Padi2, Dop1b, Mtf1, Rnf38, Zdhhc19, Ube3b,
Cabcoco1, Zscan29-ps1, Larp7, Akap3, Klhl36, Dzank1, Rims2, Col25a1, Pfdn1, Camta2, Drosha, Otop1, Vsig1, Kcnn2, Tubg1, Rabgef1, Scaf11, Tmco4, Arhgef15, Cpeb1, Yipf6, Chchd4, Ncan, Prune1, Tmem230,
Aloxe3, Dym, Sec11c, Zcchc4, Tut4, Vstm4, Sema5b, Plxnb3, Ranbp9, Lgalsl, Cp, Lnp1, Eepd1, Limk1, Ndufv1, Drc11, Evc2, Bfsp1, Plekhh2, Atg9a, Apobec2, Rp1, Hmgb2, Gstt2, Rabgap1l,
Arhgap39, Trim56, Nrxn2, Tp53bp2, Ca12, Tnrc6c, Itih5, Pfkl, Card19, Dglucy, Nbeal1, Nppc, Ubl3, Arhgap21, Golga4, Mga, Pimreg, Rragd, Nelfe, Gps1, Mtfmt, Fam135b, Gng5, Abhd3, Samd11,
Wdr36, Slc39a1, Rnft2, Zbtb24, Kdm5a, Appl1, Ociad2, Tinf2, Zscan20, Scgn, Cnn1, Ube2w, Chic1, Fdxr, Adcy3, Nfia, Trim33, Hspbap1, Msi2, Dhrs7, Top6bl, Timp2, Clec12a, Tacc2, Dgka,
Map4k1, Ep400, Rnf19a, Dync1li2, St8sia4, Rab9a, Fxyd3, Nap1l4, Snx19, Cops4, Tpsg1, Psap, Sh3glb2, Slc17a7, Ptk2, Galnt18, Mcm3, Arhgap27, Ankar, Tdp1, Myh7b, Cntn5, Tars1, Rai2, Kif1b,
Pikfyve, Gbgt1, Rnf121, Ttc23, Snx2, Khdrbs3, Cbfa2t3, Crnkl1, Ttc16, Wdfy3, Adamts19, Gls, Tfdp2, Zfp64, Cep85l, Tex2, Arhgef6, Qrsl1, Nr4a1, Pofut4, Ccdc102a, Alpk2, Sema3d, Mvb12b, Sftpb,
Dedd2, Tspan9, Mef2d, Plekha8, Dlx1, Bltp3a, Cers4, Spag7, Pycr3, Bclaf1, Mafk, Col14a1, Sgk1, Pipox, Dcc, Ccdc57, Gle1, Capns1, Ctu1, Ripk1, Ggt6, Cdc40, Cd68, Sidt2, Odad2,
Nckap5l, Mta3, Ptpn5, Kcnq2, Serbp1, Srl, Frmd4a, Plce1, Uroc1, Ebpl, Nudt18, C2h5orf22, Gna11, Awat1, Zc3h18, Srcap, Wdr37, Fkbp10, Zfp334, Ola1, Tns4, Efcab6, Zfp217, Ttll4, Fbxw8,
Gripap1, Trim3, Tbrg4, Lrba, Apba3, Nod2, Tbc1d4, Icos, Pigz, Clcnkb, Arfgap2, Ppp1r14d, Eloa, Dock6, Arhgap33, Lancl2, Amdhd2, Adtrp, Serpinb1a, Pgpep1, Chrac1, Rasl12, Auts2, Shtn1, Atp6v0d1,
Seh1l, Lrp1, Atxn2l, Cspg4, Laptm5, Evi5, Catsperq, Scn3a, Cdk5, Ehbp1l1, Psip1, Adgrb2, Trib2, C1qtnf2, Ddx41, Esyt1, Ccdc15, Pdia6, Napb, Ddx42, Rhobtb1, Fam3b, Mbnl1, Vat1, Ccdc170,
Fndc3b, Psmb7, Atxn2, Kif2c, Mtor, Fbxo27, Obscn, Nlrc5, Dmbt1, Kcnab3, Cpsf1, Fbxo5, Helb, Cstf2, C2h1orf56, Snw1, Ppp1r13b, Prkce, Rrp1, Ppp1r12a, Oas1a, M1ap, Nacc1, Slc16a4, Myo1f,
Ifnar1, Tcerg1, Odf2l, Atp2b1, Apbb3, Helz, Mon2, Unc13c, Mgrn1, Araf, Dnajb6, Akt2, Fam53a, Pabpc4, Hnrnpll, Tbx22, Sec22a, Mbd3, Ltk, Bpgm, Pawr, Zc3hav1, Vps13c, Syn2, Ptprd,
Onecut1, Psmd13, Ankrd6, Rasgrf1, Selenos, Metap2, Ankrd11, Atp1b3, Zbbx, Gnl3l, Hadha, Aldh1b1, Zfp629, Ndel1, Nol10, Pkd1l2, Ghr, Cbx3, Syde2, Mthfd2, Antxr2, Usp46, Pbx4, Vps52, Adprh,
Gabbr1, Ralgds, Wwc2, Tas1r1, Gnpda1, Dnah10, Gga2, Col5a1, Nmd3, Mcur1, Plxnb2, Scn3b, Ammecr1l, Wbp2, Ssr2, Slamf6, Tjp2, Armcx2, Mmut, Itgae, Fstl3, Rcbtb1, Slc39a3, Dpf2, Phactr4,
Ubn1, Scara5, Ankle2, Fam50a, Dhrs9, Eif3e, Bex3, U2af2, Ccdc62, Plaat3, Fuca1, Papola, Ate1, Acd, Rph3al, Ankrd13d, Dph3, Pmm2, Tnrc6b, Aldh3b1, Zfp133, Gabre, Copz1, Prkcq, Eps8l2,
Pou2af1, Klhl30, Bcl11b, Ints14, Golim4, Zdhhc17, Creld2, Derl3, Usp9y, Ddx6, Eif2d, Ptpn11, Pthlh, Cdkn2c, Zfp212, Npr1, Atp5po, Plekha6, Uqcrc1, Utp18, Fdxacb1, Ssx1, Krabd1, Trip13, Tbc1d14,
Cpne3, Psmd8, Micall1, Sez6l, Unc5b, Nr1h3, Nanos3, Mpp3, Drc9, Cachd1, Mrrf, Nostrin, Pde6b, Ush1c, Abcb7, Tmprss3, Exo1, Srpk1, Rpl14, Cdkn1a, Nptn, Crtac1, Sh2d3c, Cep70, Igfbp6,
Garem1, Fbl, Plppr1, Gjb1, Cirsr, Tex13b, Lpp, Ankzf1, Brf2, Gpr153, Plgrkt, Bricd5, Smarca5, Col1a2, Tmem209, Matn2, Nono, Ube2j2, Nt5dc2, Gmds, Cnga4, Paip2b, Col5a3, Vldlr, Rrp12,
Rtl4, Tceanc2, Cldn7, Orc2, Homer3, Asb2, Lztr1, Cnfn, Zswim8, Tk1, Ints8

Disease: Thyroid Carcinoma, Nonmedullary 1
Identifier: DOID:9006971
Synonyms: NMTC1; NMTC3; THYROID CANCER, NONMEDULLARY, 1; THYROID CANCER, NONMEDULLARY, 3
Parent terms: is a papillary thyroid carcinoma
